succinate:proton symporter activity
Homo sapiens, Gene Ontology annotations

Enables the transfer of a solute or solutes from one side of a membrane to the other according to the reaction: succinate(out) + H+(out) = succinate(in) + H+(in).

Identifier: GO:0097434
Synonyms: succinate:hydrogen symporter activity
Parent terms: is a succinate transmembrane transporter activity; is a solute:proton symporter activity
Aspect: molecular function
Evidence codes: EXP inferred from experiment

Genes annotated directly (1):
- SLC16A1 (solute carrier family 16 member 1): enables, EXP PMID:32946811
